Organism: Homo sapiens
Source: Enrichr library Azimuth 2023
Set type: marker genes of a cell type
Resource: https://azimuth.hubmapconsortium.org/

Genes (9):
- CD86 (CD86 molecule)
- CHRM3 (cholinergic receptor muscarinic 3)
- HPSE (heparanase)
- ITGA2B (integrin subunit alpha 2b)
- MYO1B (myosin IB)
- PPBP (pro-platelet basic protein)
- RARB (retinoic acid receptor beta)
- RP11-556I14.2
- TM4SF18 (transmembrane 4 L six family member 18)

Gene list: Fetal Development-L2-Kidney-Megakaryocytes
